# GOBP_REGULATION_OF_INTRINSIC_APOPTOTIC_SIGNALING_PATHWAY_IN_RESPONSE_TO_HYDROGEN_PEROXIDE

Organism: Homo sapiens
Source: MSigDB 2026.2.Hs, GO biological process

regulation of intrinsic apoptotic signaling pathway in response to hydrogen peroxide

Members (8):
- PINK1 (PTEN induced kinase 1)
- RACK1 (receptor for activated C kinase 1)
- CA3 (carbonic anhydrase 3)
- TRAP1 (TNF receptor associated protein 1)
- AKT1 (AKT serine/threonine kinase 1)
- PARK7 (Parkinsonism associated deglycase)
- MIR133A1 (microRNA 133a-1)
- MIR92A1 (microRNA 92a-1)

Exact source: GO:1903750
